Organism: Drosophila melanogaster
Source: Alliance of Genome Resources disease annotations
Evidence codes: IEA electronic annotation

Associated genes (4):
- alphaTub67C (alpha-Tubulin at 67C): implicated via orthology, IEA based on TUB1 (Sce)
- alphaTub85E (alpha-Tubulin at 85E): implicated via orthology, IEA based on TUB1 (Sce)
- alphaTub84D (alpha-Tubulin at 84D): implicated via orthology, IEA based on TUB1 (Sce)
- alphaTub84B (alpha-Tubulin at 84B): implicated via orthology, IEA based on TUB1 (Sce)

Further genes annotated to more specific terms (2):
- nudE (nudE)
- kat80 (katanin 80)

Disease: microlissencephaly
A lissencephaly characterized by lissencephaly in combination with severe congenital microcephaly.
Identifier: DOID:0112234
Synonyms: microlissencephalies
Parent terms: is a lissencephaly
Child terms with annotated genes: lissencephaly 4 (1); lissencephaly 6 (1)
